Organism: Schizosaccharomyces pombe
Source: PomBase single-locus phenotype annotations

Genes whose perturbation gives this phenotype (1):
- psm3 (cohesin subunit Psm3): psm3-KQ (amino_acid_mutation, Not assayed or wild type, Enzyme assay data) PMID:29358048

Phenotype: decreased mitotic cohesin ssDNA (lagging strand) loading
A cell phenotype observed in the vegetative growth phase of the life cycle in which cohesin ssDNA (lagging strand) loading is decreased during the mitotic cell cycle. Cohesin ssDNA (lagging strand) loading is the topological linking of a cohesin ring complex to single-stranded DNA, i.e. the lagging strand, in chromatin.
Identifier: FYPO:0006483
Synonyms: decreased cohesin ssDNA (lagging strand) loading during mitotic cell cycle; decreased cohesin ssDNA (lagging strand) loading during vegetative growth; decreased mitotic cohesin association with ssDNA (lagging strand) chromatin; decreased mitotic cohesin localization to ssDNA (lagging strand) chromatin; reduced mitotic cohesin ssDNA (lagging strand) loading
Parent terms: is a abnormal protein localization during vegetative growth
